# Aortic Coarctation

Organism: Homo sapiens
Source: Harmonizome dataset HuGE Navigator Gene-Phenotype Associations
Set type: phenotype
Association: gene-phenotype associations by automated GWAS curation
Measurement: genetic association by text-mining

Coarctation of the aorta is a narrowing or constriction of a segment of the aorta. (Human Phenotype Ontology, HP_0001680)

Genes (13):
- AGTR1 (angiotensin II receptor type 1)
- MTHFR (methylenetetrahydrofolate reductase)
- AGT (angiotensinogen)
- FBN1 (fibrillin 1)
- EDN1 (endothelin 1)
- NOS3 (nitric oxide synthase 3)
- ADRB1 (adrenoceptor beta 1)
- GNB3 (G protein subunit beta 3)
- AGTR2 (angiotensin II receptor type 2)
- CYP11B2 (cytochrome P450 family 11 subfamily B member 2)
- ACE (angiotensin I converting enzyme)
- ADRB2 (adrenoceptor beta 2)
- GRK4 (G protein-coupled receptor kinase 4)
